# negative regulation of humoral immune response

Organism: Drosophila melanogaster
Source: Gene Ontology annotations
Aspect: biological process
Evidence codes: IMP mutant phenotype

Any process that stops, prevents, or reduces the frequency, rate, or extent of a humoral immune response.

Genes annotated directly (3):
- Dark (Death-associated APAF1-related killer): involved in, IMP PMID:24746817
- Pvf2 (PDGF- and VEGF-related factor 2): involved in, IMP PMID:25130174
- Pvr (PDGF- and VEGF-receptor related): involved in, IMP PMID:25130174

Further genes annotated to more specific terms (24):
Spn42Dd, Stat92E, Usp2, nub, puf, cact, scny, Jra, mir-9a, slmb, asRNA:CR11538, PGRP-SC1b, mir-964, PGRP-LB, Dsp1, CG18262, dnr1, SkpA, Cul1, PGRP-SC2, p38a, mir-981, casp, PGRP-SC1a

Identifier: GO:0002921
Synonyms: down regulation of humoral immune response; down-regulation of humoral immune response; downregulation of humoral immune response
Parent terms: is a regulation of humoral immune response; is a negative regulation of immune response
Regulates: negatively regulates humoral immune response
Child terms with annotated genes: negative regulation of antimicrobial humoral response (24)
